Organism: Rattus norvegicus
Source: miEAA, GO Annotations indirect mature

microRNAs (4):
rno-miR-141-3p rno-miR-10b-5p rno-miR-133a-5p rno-miR-138-5p

microRNA set: cleavage furrow (GO:0032154)
